GO term: transferase activity, transferring phosphorus-containing groups
Species: Homo sapiens
Database: Gene Ontology annotations
Description: Catalysis of the transfer of a phosphorus-containing group from one compound (donor) to another (acceptor).
Identifier: GO:0016772
Parent terms: is a transferase activity
Child terms with annotated genes: kinase activity (713); phosphotransferase activity, alcohol group as acceptor (675); phosphotransferase activity, carboxyl group as acceptor (3); phosphotransferase activity, nitrogenous group as acceptor (7); phosphotransferase activity, phosphate group as acceptor (37); diphosphotransferase activity (4); nucleotidyltransferase activity (134); phosphotransferase activity, for other substituted phosphate groups (20); phosphotransferase activity, paired acceptors (2); glycogen synthase activity, transferring glucose-1-phosphate (2)
Aspect: molecular function
Further genes annotated only to more specific terms: 862
Evidence codes: IEA electronic annotation

Genes annotated directly: enables, IEA (11):
BCKDK, CDS1, CDS2, CKB, CKM, CKMT1A, CKMT2, FCSK, FPGT, GNPTAB, PIGO
